striatal amygdala
Mus musculus (genes given as human orthologs), Harmonizome dataset Allen Brain Atlas Adult Mouse Brain Tissue Gene Expression Profiles

Set type: tissue
Association: gene-tissue associations by differential expression of gene across tissues
Measurement: gene expression by in situ hybridization

High expression (430):
ZFP92, SSBP2, KLF8, ZNF473, BBOF1, IRAK4, TEKT4, MDP1, THBS3, RPS6KA2, MBTD1, KLK9, SLC22A14, DIABLO, SPG21, WFS1, KLF14, KIF23, ARAF, FGF14, SNRNP27, EFNA1, MBLAC2, ANKFN1, PIF1,
MEAF6, PRPH, TBC1D13, ASCC2, C11orf97, CHCT1, OR51I1, PHC1, GCM2, FAM110C, MERTK, EPB42, ACSS3, CHL1, KCNU1, RGL1, PRR3, SLC35E1, ULBP1, TRAF1, RBSN, TCEAL5, OTOF, LTV1, STK26,
CSF3R, NPAT, TMEM138, PRKACB, PRRX1, FZD10, DKC1, TRUB1, VPS54, MPST, OVGP1, CD68, ZNF326, EIF2AK3, CZIB, OR11H6, RUNX3, CALML4, SCML4, ROR1, TMPRSS7, FNDC3A, STK38, IKZF3, DEFB116,
BCORL1, CPA3, TGM6, EFNB1, TEX10, HSBP1, SMO, NRAS, PLPPR1, WRNIP1, CPS1, SMARCC1, NIFK, SLC30A7, RIOK3, SERPINA6, RTP4, EXD1, SLCO2B1, QTRT1, PTPDC1, TRIM35, ZNF667, GEMIN4, EPHX2,
GAS2L3, SOX8, PGBD1, BST1, CFAP45, GPR83, CATSPERB, TCAF1, OR7C2, COL7A1, COX18, ZNF830, LPCAT3, KCNH6, ARHGAP19, MBD1, EFS, CYP3A5, BNC1, CEP55, RDH5, CRYZL1, SLK, CD2BP2, ELK3,
NAT14, STRA8, KCNK18, RPRD1A, SVOPL, PNCK, RABGAP1L, SCN5A, SLC75A1, BLNK, PRR15, XPO7, GAL3ST1, C10orf90, PPP1R1B, LYPD1, SLC2A10, ANKZF1, SLC15A1, ANKRD29, DDX27, ODAD3, MPHOSPH6, LANCL2, ABCG8,
NCF1, DMC1, LTN1, UBTF, RRS1, TMEM237, PPP1R9A, ZNF280B, INS, CDK11A, LIMD2, KCTD18, PTBP3, KIF11, SF3B5, CDC37, FMC1, KICS2, ARID4A, MMRN1, GABRA2, C11orf96, DRD2, SDCCAG8, TWF2,
SRA1, SSR3, CEP70, FBXL20, DLX6, LCMT1, PSD, NXPH2, HDAC2, AVEN, LAG3, ADRA2C, FBXO46, TECTA, CFAP276, SHPK, CPNE5, CLDN14, MAP2, GTF2A1, ACY3, LMO7, ADGRA2, NPL, TOMM70,
DOCK10, RNASE6, MCAT, CHCHD6, IFT38, NAGK, F5, MEGF6, SMARCD3, SLC25A26, GGH, P2RX7, FOXO1, STAG2, ADD2, CDO1, PTPN6, RSPH4A, SFTPA1, SPG11, BCL3, TMED7, XRCC6, LOC101928761, SEH1L,
GSTZ1, RPS6KA5, SPATA32, SPINK8, CD28, ELAPOR1, LSM6, E2F3, F13A1, PLXNA2, HGF, GNA14, USP42, TMEM221, CFAP65, TAF5L, TXNDC9, SIGLEC10, FLT3LG, ALKBH1, RPL21, ABCB10, KIF26A, ACAA2, ZDHHC17,
GRIA1, PCDH19, EXOC7, KPTN, ITGB2, RPL7, DPY19L3, ADORA2A, SNU13, H1-8, FXYD1, CAMK1G, FAAP20, ADGRB3, ZNF613, PITX1, CD80, NPC2, CCDC63, NFU1, GAL3ST4, DRP2, MINDY4, CRACR2A, OR2T8,
NXNL1, ILF2, UPF3A, ZNF560, GPR171, OAF, DZIP1L, MXD4, PRPH2, SBF2, HELB, FLOT1, PIGA, HEMK1, GMIP, NUDCD3, THAP11, POLR2K, HEPH, PLA2G5, CCDC181, NDEL1, CRNKL1, TRIQK, IST1,
SLC5A3, PARD3, L2HGDH, SNAI2, MEI1, TCTN3, SULF1, LNX2, ANKLE2, ARFIP1, HDAC4, OXTR, SELPLG, EMX2, ARMH1, FOLR1, APOM, ABCA8, GPS2, MROH7, RPH3AL, WFDC2, YWHAB, RGS9, SFRP5,
SORCS1, CCDC154, TAS1R2, SLC36A3, VCAM1, SLC4A5, DRD1, FMO5, PENK, H2BC7, AKAP1, ACAD10, PEMT, ACVR2A, SOAT1, CCND1, NFYB, USP22, BCAP29, SLC35F3, LRRC41, ZNF474, PCNA, GAD1, TRIM42,
PDE10A, RARB, NSG2, MAP2K1, PLSCR3, AP1S1, LAMB3, FBXO6, TMC3, TP53I11, CLIP4, ZC3H7B, MARCHF6, C9orf78, TUT7, C3, MEGF10, TMEM72, PDYN, MALT1, SH2D5, MZB1, RCE1, NXPH3, CCDC187,
URB1, TBX19, FKBP1A, HOXB3, NCF2, RASGRP2, GJB4, ARHGEF7, TRPC4AP, RIC8B, MOB1B, UBE2E1, RASEF, PJA2, NIBAN1, ONECUT2, SLC30A2, TSNAX, POR, MEMO1, FGF17, ZNF76, KCTD11, EIF4EBP2, KSR1,
MED30, RNASET2, RYBP, USP4, HSD17B4, MFSD8, RGS2, PNMT, OTULINL, GDF6, ERLEC1, TPK1, CD6, PTPRC, CLRN1, OXLD1, ADCY5, TLR1, ABL1, RPL31, SYNDIG1L, RBM44, HOOK1, FSTL3, MFGE8,
PRLR, DNAJB13, CPNE7, CCDC157, ADGRF3

Low expression (531):
B3GNT5, SLAIN2, DDX11, TRMT10A, SALL4, MYH13, ELMOD2, UBQLNL, KLF15, NT5C1A, DCUN1D4, MMP3, VWDE, MKRN3, IL15RA, HAO1, ERMP1, HUS1, TTN, CASP9, CYB5D1, TSTD2, SPICE1, OR10Q1, POU2F3,
TPD52L3, IRX4, IBSP, LAMTOR3, KRTCAP3, PLA2R1, CDX4, TMEM89, SOX15, NCF4, LRP2BP, FAM78B, IGHMBP2, LOC102723899, ANXA4, USP39, ZC4H2, SRPRB, UGGT2, COX7B, RBM48, SFTPC, C1orf52, TEX47, CHTF18,
S100A4, MYC, INCENP, ADAD2, UBASH3A, EMP3, RAB33A, FCRLA, EIF2S2, ATRX, LCTL, MCC, TOMM40L, SLC26A3, CD14, RGMB, IRF7, INSL6, TTF2, INVS, TRIM68, EPYC, PPP1R14D, DECR1, OR10V1,
LRIG3, NOP9, OXA1L, RAB38, TTLL12, KDM2B, SAMD10, CDK2AP2, HOXA10, LATS1, GPR65, TSLIG2, PEX13, REG1A, NUBP2, UBXN2A, TPGS1, TEKTL1, VWCE, SOX6, UAP1, PSMB10, P2RY10, TIMM10, RIOK1,
HOXB6, PGGHG, ZBTB25, PAK4, PM20D2, FAM170B, PDIK1L, SH2D4A, RNF144A, SH2D1A, CDKN2B, ACTL7B, CNTN6, POLDIP2, EPGN, PIK3CB, HIVEP1, PIGN, NOS2, OGFOD2, BRF2, IL4I1, CLOCK, ERC1, CARMIL2,
INTS4, CHRNA3, SIAH1, RPP30, MAB21L2, PHF5A, SFN, MYF5, RASIP1, CDH12, OR52L1, GPC2, RAD17, CCDC28B, HHAT, TSN, CCNE2, ATXN7, SOWAHB, UTF1, SHCBP1, PSMF1, RBBP5, CRLF2, PUS7L,
IFT43, B4GALNT2, TMEM169, CCDC9B, SCRT2, TCF7L1, SLC7A6OS, PRKCA, CCDC120, SMC1A, HCAR2, PRPSAP2, TNNI3, NECTIN1, STAMBPL1, DUSP3, PDCD2L, GGCT, ACER1, ZCCHC17, LGSN, WDHD1, FMO3, PLSCR5, TMEM243,
WDR25, RGS9BP, CRBN, SCP2, ZNF267, H1-3, MUL1, ZBTB7B, MRGPRX1, ADAMTSL4, PCDHA12, ZNF622, NME8, TTLL10, EPHB3, ITGA7, C1orf174, PCDHGB1, SMARCD2, REG3G, CCDC71L, ZNF750, FOLR2, TESPA1, FCGR2A,
VARS1, FFAR3, LOX, CDC26, RPRD1B, MMP25, CLCN7, GLDN, CCL17, BEND5, D2HGDH, BMPR1B, TLCD3B, PTPN20, MORF4L1, VWA5A, TMEM106A, UBE2E2, ANKLE1, CABP4, GTPBP8, KCNIP1, GTSE1, MIER1, VASH2,
ADCY8, GPR179, TMF1, CASP14, GRHL2, FABP12, COXFA4L2, TRIP6, TBCB, F13B, TM9SF4, DRAXIN, TMEM127, PSMG3, FUT7, BCL2L14, OR7A17, GIMAP1-GIMAP5, DACT1, OR52B4, LDLRAD3, C11orf52, RINT1, BPIFA1, SLC8B1,
PPP4C, GPR160, MXD3, STYXL1, ATP7B, TOM1L2, PIR, NAPSA, ATPAF2, POLR3G, KIRREL2, CRYGN, KNOP1, SPECC1, TSHB, ASCC1, HEPACAM2, HORMAD1, NFATC1, SLC20A2, LOC100507656, SCAPER, SPRY4, UFSP2, KLK3,
CYP4F8, ABT1, SYT13, SFRP2, PAX3, DIP2B, PRODH2, KCNJ8, SNX19, SENP5, MPZL2, DTWD2, FAM163A, RAB39B, PSMC2, ADPRM, PCYOX1L, CHRNE, RBM27, HCK, LIPI, TNNT1, DPT, DHRS7C, GBA1,
YTHDF2, RAB7B, SLC9B2, OLFM1, CHRNA9, TAF9B, DNAJC5B, MAPKAP1, TMED9, IMPDH1, PIP4P2, SUOX, PELI2, CARNMT1, GPR141, LPCAT1, MOB3B, SLC37A4, PLEKHM2, NGRN, PRRX2, ELP1, ADAM11, TONSL, GTF2B,
PIK3C2G, NUDCD2, TAF1D, VCPKMT, BICRA, TRIM31, PLD5, NKIRAS2, SDAD1, SLC23A2, MGA, GCH1, SMPX, TEDC1, POP7, SCFD1, KDM4D, PRR9, AIFM1, MS4A7, DDIT3, TRIM29, GRID2IP, TMEM61, EOMES,
DLST, SASS6, RTN4IP1, RADX, PRDM14, PLEKHD1, SLC11A2, MCPH1, THAP1, ARMCX5, BEST1, PACSIN3, FAM221B, PPEF1, RGS19, SMC6, THEMIS, RNF166, AKAP10, PBDC1, LRRC3C, GID4, EMC6, CTRL, DNTTIP2,
TAS2R4, WNT8B, LRRC20, LAYN, LMOD2, CPSF2, SPATA3, TVP23A, STK33, ALG10, TUBGCP4, TMEM80, FYB1, DFFA, PSEN2, SERPINB2, NALF1, DLX5, KLHL1, CREG2, TOPORS, KLF3, SCGB3A1, HACD1, SHLD1,
PTPN14, PCDHA6, PTCHD4, PIGH, PDIA5, KBTBD12, EIF3K, PIP4P1, PPP1R21, COPE, ACSM4, APOC2, KATNBL1, ABCF2, CHCHD1, UFC1, MISO1, NUP42, SLC17A2, LARP4, ZNF367, PSMG2, SCRN2, ARHGEF10L, ZFAND2A,
PFN1, TRAF5, ZYX, CTLA4, SCAND1, SLC25A3, PPP1R3F, NR4A2, SLC38A2, BCLAF3, DDX19A, DUSP7, SEZ6L2, KCNIP4, PATL2, RUSC1, TPCN2, PFDN4, LRIF1, CYTH4, HPDL, AGTRAP, EPPIN-WFDC6, SPZ1, PPP3R2,
ERVFRD-1, RARRES1, PROP1, ARHGAP12, STMN3, ITGA2, SFR1, SNAP91, SUFU, TPST2, PIK3AP1, NDUFV1, ASF1B, RBPJ, GSTCD, KCNJ11, KIF13A, SRP68, SCNM1, EVA1A, RHOJ, BORCS7, GOLPH3, CXXC5, IFNLR1,
UBA3, PCDHB11, STIP1, PPA1, RIIAD1, SULT2B1, FGF19, GPATCH11, NHLRC2, BET1, UROD, TPRA1, ZNF8, NUS1, UAP1L1, RTTN, UNC13C, TDRD1, RBM4B, DGAT1, NHLRC3, RSPO1, AICDA, RPH3A, IKBIP,
TCF15, ABHD17A, CA8, KRT81, RAD51B, SIRT1, NUDT4, ZNF449, RGMA, RPL3L, DNAI2, SIX6, IGF1R, PHOSPHO1, FAM228A, ZNF251, HAT1, PLEKHM3, EPO, SLC25A39, CDR2L, TIMP1, C9orf72, C3orf52, SLC61A1,
THRSP, TMEM165, PMP22, TLL2, TRMT11, ALPI
